microRNA set: ANKIB1
Species: Homo sapiens
Database: miEAA, miRTarBase mature

microRNAs (16):
hsa-miR-1-3p hsa-miR-106b-5p hsa-miR-17-5p hsa-miR-19a-3p hsa-miR-19b-3p hsa-miR-20a-5p hsa-miR-20b-5p hsa-miR-25-3p hsa-miR-3185 hsa-miR-32-5p hsa-miR-335-5p hsa-miR-519d-3p hsa-miR-5582-3p hsa-miR-92a-3p hsa-miR-92b-3p hsa-miR-93-5p
